Gene set: validated
Species: Homo sapiens
Database: Harmonizome dataset GeneRIF Biological Term Annotations
Set type: biological term
Association: gene-biological term associations from literature-supported statements describing functions of genes
Measurement: association by literature curation

Genes (187):
CD163, SLC6A4, RBFOX1, GNAS, HLA-B, KIR2DL3, MYC, PTPN18, PGK1, RIGI, FMN2, PMP22, MAFB, MIR155, TST, MIR143, CYP2D6, CNBP, TGM2, STT3A, CDK2, ERBB2, SERPINA1, DLG4, PTGS2,
SREK1, ANK1, HNRNPK, CDKN2A, STAT3, FBLN2, FGF2, KDM2B, TFF3, MRE11, NEK9, APC, CFH, GARIN1A, BCL6, MTTP, CTNNB1, TFAP2B, CDA, RBFOX2, FLT4, CXCR4, NIBAN1, MT1G, HIF1A,
SRRT, CRH, ACAD9, IL4, CIP2A, TLR2, MIR100, CCNY, LIMD1, LCN2, SCN5A, PLCD1, CTDSPL, MC1R, PLK3, PCBP2, MIR145, TGFB1, MAPK7, FRS2, HK2, RACK1, BCAS3, A2M, MIR141,
MIR10B, CRY1, GNE, PTPN1, RRM1, GUCY2C, DDIT4L, LEPR, MEF2C, PCID2, HOXA13, FXN, RYK, CFTR, RINT1, EGFR, PCGF2, BCL3, ADRB2, TCIRG1, STAT4, EEF1A2, CSNK1E, IGHV3-21, CYP3A4,
SCN1A, AICDA, CELF4, ISCU, NPM2, GNAI2, LCT, HMOX1, S100A7, RHBDF2, CCL3L1, GOLPH3, HSPB6, CACNA1A, DTL, SRXN1, PTEN, DSPP, ABCA4, RAD51, HLA-C, EVA1C, COL1A2, MIR128-1, GRIN2B,
CYP1A2, HLA-E, UMOD, CYP2C9, TP53, CCN2, IRX4, MIR34C, ACSS2, ATP2B4, PRKCZ, NTSR1, KHDRBS1, ARVCF, MMP3, MIR16-1, RHOV, GUSB, RRM2, BRCA1, SPRY4, AGO2, COTL1, MIR214, SLC8A1,
MEP1B, PAX6, PIK3CA, MBD1, ABCB1, KRAS, DAAM2, MIR335, LGALS3, NAGK, LGMN, CAMTA1, PRKACA, CYP2C19, FMNL3, BIN1, CCK, TNNT2, EEF1A1, PLCE1, HNRNPR, SKP2, CNOT6L, MKI67, BIRC5,
ELAVL1, PRNP, IGF2BP3, CERKL, SAMHD1, RNASEL, POLG, HTRA1, PLK2, MIR146A, PCK1, CTSD
